Organism: Homo sapiens
Source: Harmonizome dataset PID Pathways
Set type: pathway
Association: protein-pathway associations from curated pathways
Measurement: association by literature curation

Genes (34):
- AKT1 (AKT serine/threonine kinase 1)
- AKT2 (AKT serine/threonine kinase 2)
- AKT3 (AKT serine/threonine kinase 3)
- BAD (BCL2 associated agonist of cell death)
- CASP9 (caspase 9)
- CDKN1A (cyclin dependent kinase inhibitor 1A)
- CDKN1B (cyclin dependent kinase inhibitor 1B)
- CHUK (component of inhibitor of nuclear factor kappa B kinase complex)
- FOXO1 (forkhead box O1)
- FOXO3 (forkhead box O3)
- FOXO4 (forkhead box O4)
- GSK3A (glycogen synthase kinase 3 alpha)
- GSK3B (glycogen synthase kinase 3 beta)
- HSP90AA1 (heat shock protein 90 alpha family class A member 1)
- KPNA1 (karyopherin subunit alpha 1)
- MAP3K5 (mitogen-activated protein kinase kinase kinase 5)
- MAPKAP1 (MAPK associated protein 1)
- MLST8 (MTOR associated protein MLST8)
- MTOR (mechanistic target of rapamycin kinase)
- PDPK1 (3-phosphoinositide dependent protein kinase 1)
- PRKACA (protein kinase cAMP-activated catalytic subunit alpha)
- PRKDC (protein kinase, DNA-activated, catalytic subunit)
- RAF1 (Raf-1 proto-oncogene, serine/threonine kinase)
- RICTOR (RPTOR independent companion of MTOR complex 2)
- SFN (stratifin)
- SLC2A4 (solute carrier family 2 member 4)
- SRC (SRC proto-oncogene, non-receptor tyrosine kinase)
- TBC1D4 (TBC1 domain family member 4)
- YWHAB (tyrosine 3-monooxygenase/tryptophan 5-monooxygenase activation protein beta)
- YWHAE (tyrosine 3-monooxygenase/tryptophan 5-monooxygenase activation protein epsilon)
- YWHAG (tyrosine 3-monooxygenase/tryptophan 5-monooxygenase activation protein gamma)
- YWHAH (tyrosine 3-monooxygenase/tryptophan 5-monooxygenase activation protein eta)
- YWHAQ (tyrosine 3-monooxygenase/tryptophan 5-monooxygenase activation protein theta)
- YWHAZ (tyrosine 3-monooxygenase/tryptophan 5-monooxygenase activation protein zeta)

Set: Class I PI3K signaling events mediated by Akt
Link: http://public.ndexbio.org/#/network/046a84e6-6191-11e5-8ac5-06603eb7f303
